Organism: Homo sapiens
Source: DisGeNET, all sources
Class: Mental or Behavioral Dysfunction

Score below 0.1, mostly text-mined (12):
APOE, BCHE, PON1, ACTB, CHAT, CHIT1, CRP, GRIA2, GRM2, IL10, ADIPOQ, PHB2

Disease: Mixed dementia
UMLS: C3532942
